BIM-BCL-2 complex (GO:0097141)
Rattus norvegicus, miEAA, GO Annotations indirect mature

microRNAs (3):
rno-miR-221-3p rno-miR-222-3p rno-miR-24-3p
